THCA-A
Homo sapiens, Probes & Drugs

Targets (6):
- PPARG (peroxisome proliferator activated receptor gamma): biochemical pActivity 6.33
- CNR2 (cannabinoid receptor 2): cellular pActivity 7.25
- CNR1 (cannabinoid receptor 1): cellular pActivity 7.62
- LDHA (lactate dehydrogenase A): biochemical pActivity 5.19
- TRPM8 (transient receptor potential cation channel subfamily M member 8): biochemical pActivity 6.82
- DAGLA (diacylglycerol lipase alpha): cellular pActivity 4.56
